# Dolichol-phosphate-mannose synthase complex (DPM)

Organism: Drosophila melanogaster
Source: FlyBase gene groups

Members (3):
- Dpm1 (Dolichyl-phosphate mannosyltransferase subunit 1)
- Dpm3 (Dolichyl-phosphate mannosyltransferase subunit 3)
- Dpm2 (Dolichyl-phosphate mannosyltransferase subunit 2)

Identifier: FBgg0001341
